EGR3 (early growth response 3)
Homo sapiens, ChEA3 tissue library, lymphatic

Content: genes co-expressed with the factor in samples of this tissue

Co-expressed genes (300):
NR4A3, EGR1, NR4A1, PTGS2, EGR2, TRIB1, SELE, APOLD1, JAM2, C1QTNF1, HTR2A, MEDAG, ID4, ADAMTS1, ATF3, SORBS1, RPRM, TGFB3, TNMD, RCAN1, CHSY1, THBD, HPSE2, PI15, ATP1A2,
CRYAB, KLF4, ITIH5, CCDC3, CXCL2, ASPN, THBS4, NTRK3, PCOLCE2, EMP1, AOC3, MT1A, NFIL3, SPARCL1, SOCS3, H1-9P, PARM1, TMEM47, ZFP36, ARID5B, ZNF385D, MYC, C11orf96, JPH2, FILIP1L,
MFAP5, DOK5, SLMAP, EBF2, KCNS2, EDIL3, SHOX2, AQP1, MYH11, NPAS4, MYOCD, ACTG2, PLPP3, CPXM2, ADAMTS4, MMP2, HAS2, ECM2, GASK1A, PDZRN3, CXCL14, IL6, KDM6B, PPP1R12B, CCN3,
PODN, CNN1, C5orf46, RND3, SYNDIG1, CYB5D1, RBM24, HOXC12, PDLIM3, LHFPL6, KLF9, GNAL, AC092718.1, NFE2L2, OXGR1, PRELP, DPT, ANGPTL1, AVPR1A, SYNPO2, NEXN, HSPB7, LRFN5, CFD, IRAG1,
ZSCAN4, PMP22, SLC19A2, SHISAL1, RP11-481H12.1, MT1M, MFAP4, MGP, FZD7, DNAJB5, SCN4B, CSDC2, MYLK, PLN, SELP, SOD3, KCNMB1, HMGCLL1, PENK, SLIT3, LVRN, FILIP1, CSRNP1, CASQ2, CCL8,
MAP6, ADAM33, OMD, SCARA5, CDKN1A, FHL1, DAB1, IL33, STXBP6, DES, NTN1, SCUBE3, TAMALIN, PDZRN4, DNAJC18, RASL12, SPSB1, LMOD1, FAM180A, CX3CL1, SPEG, SFRP1, APCDD1, EBF1, LCN6,
RGMA, SBSPON, HSPB8, TPD52L1, ANO1, TUBAL3, CSF3, SERTAD1, TPM2, AC013461.1, RP11-309L24.6, OLFML1, LUM, ITGA7, HBEGF, DMRT3, CTSK, AEBP1, PNCK, ACKR3, CNST, TENT5B, PPRC1, SNX9, COBLL1,
GLT8D2, TPPP3, CCDC80, SCN3B, ADCY5, BCL2L2, SMOC2, OGN, TNFAIP6, SPRY1, LONRF1, RIPPLY2, CD200, SIRT1, PTGIS, SLC26A10P, HAS1, COL16A1, FMOD, PLAC9, NFATC2, PI16, FOSL2, CILP, TNXB,
SSH1, LMX1A, CRISPLD2, ANGPTL2, RAPGEF4, IGFBP5, MAOB, DTNA, GAS1, EDNRA, TMEM35A, SRF, RPE65, CAP2, USP53, TMEM74, PHYHIP, INMT, PID1, FSTL1, DEPP1, CORO6, CPE, TIMP4, MSRB3,
ZXDB, BMERB1, PLAAT5, FBLN2, ZFAND5, SV2B, DCAF12L2, FHL5, FSTL3, PDE5A, CSRP1, MYOC, PRRX1, STC1, KLF11, RNF122, OSR2, APOD, BMP5, HR, MMP28, DOC2B, FBLN7, CHMP1B, GADD45B,
PALLD, SGCD, HMGN1P3, NDNF, MXRA8, TCEAL3, HMCN2, PRKAA2, PER2, CYBRD1, RAB9B, FAM180B, BOC, TSC22D2, AQP7, KCNH2, C16orf89, FOXF1, RHOQ, RAB21, LIPE, CD300LG, ACTA2, PNRC1, CPED1,
ACKR1, TPSAB1, PLAGL1, ITPKC, IGSF10, OLFML3, RGS7BP, MIDN, SGCA, PLAU, CXCL3, CHRDL1, AKAP6, ZCCHC14, HABP4, TNFRSF10D, PLA2G5, SLC7A10, SRL, NBL1, HSPB3, SYNM, OSBPL1A, CSRP2, ANGPTL5
